Organism: Homo sapiens
Source: miEAA, GO Annotations indirect mature

microRNAs (214):
hsa-miR-1260a, hsa-miR-1178-5p, hsa-miR-4795-5p, hsa-miR-4294, hsa-miR-6129, hsa-miR-3194-3p, hsa-miR-3978, hsa-miR-520g-3p, hsa-miR-6516-5p, hsa-miR-1914-3p, hsa-miR-5006-3p, hsa-miR-766-3p, hsa-miR-767-3p, hsa-miR-520h, hsa-miR-6511a-5p, hsa-miR-3148, hsa-miR-6842-5p, hsa-miR-23a-3p, hsa-miR-658, hsa-miR-4477a, hsa-miR-3909, hsa-miR-6513-5p, hsa-miR-7162-5p, hsa-miR-30c-1-3p, hsa-miR-3124-3p,
hsa-miR-6846-5p, hsa-miR-16-5p, hsa-miR-335-3p, hsa-miR-3122, hsa-miR-139-3p, hsa-miR-7110-5p, hsa-miR-6817-5p, hsa-miR-23b-3p, hsa-miR-1827, hsa-miR-4747-5p, hsa-miR-6130, hsa-miR-6779-5p, hsa-miR-516a-3p, hsa-miR-4715-3p, hsa-miR-573, hsa-miR-519e-5p, hsa-miR-4476, hsa-miR-1910-3p, hsa-miR-1299, hsa-miR-6828-3p, hsa-miR-1249-5p, hsa-miR-3689c, hsa-miR-3160-3p, hsa-miR-6756-3p, hsa-miR-6797-5p,
hsa-miR-34b-3p, hsa-miR-7162-3p, hsa-miR-6876-5p, hsa-miR-30c-5p, hsa-miR-887-5p, hsa-miR-5702, hsa-miR-2467-3p, hsa-miR-6127, hsa-miR-6811-3p, hsa-miR-6772-5p, hsa-miR-6782-5p, hsa-miR-6512-3p, hsa-miR-6751-5p, hsa-miR-1304-5p, hsa-miR-329-3p, hsa-miR-6808-5p, hsa-miR-1292-3p, hsa-miR-940, hsa-miR-218-5p, hsa-miR-362-3p, hsa-miR-6818-5p, hsa-miR-1470, hsa-miR-4455, hsa-miR-3126-5p, hsa-miR-4755-5p,
hsa-miR-4780, hsa-miR-3977, hsa-miR-6871-3p, hsa-miR-6128, hsa-miR-136-5p, hsa-miR-6500-3p, hsa-miR-6734-5p, hsa-miR-3156-3p, hsa-miR-4257, hsa-miR-4685-3p, hsa-miR-4667-3p, hsa-miR-7977, hsa-miR-4287, hsa-miR-6720-5p, hsa-miR-509-3p, hsa-miR-10a-5p, hsa-miR-29b-3p, hsa-miR-6875-5p, hsa-miR-3127-5p, hsa-miR-548ah-5p, hsa-miR-4786-5p, hsa-miR-455-3p, hsa-miR-516b-3p, hsa-miR-603, hsa-miR-6803-5p,
hsa-miR-3127-3p, hsa-miR-6883-3p, hsa-miR-6728-3p, hsa-miR-2115-5p, hsa-miR-7703, hsa-miR-5691, hsa-miR-6867-5p, hsa-miR-1-3p, hsa-miR-548an, hsa-miR-4649-3p, hsa-miR-629-3p, hsa-miR-188-3p, hsa-miR-6788-5p, hsa-miR-6805-5p, hsa-miR-149-5p, hsa-miR-25-5p, hsa-miR-7847-3p, hsa-miR-5588-3p, hsa-miR-636, hsa-miR-6502-3p, hsa-miR-3912-3p, hsa-miR-1227-3p, hsa-miR-3612, hsa-miR-6835-5p, hsa-miR-4506,
hsa-miR-4289, hsa-miR-8485, hsa-miR-3913-5p, hsa-miR-6752-5p, hsa-miR-584-3p, hsa-miR-3614-5p, hsa-miR-515-5p, hsa-miR-4252, hsa-miR-558, hsa-miR-542-3p, hsa-miR-891a-3p, hsa-miR-105-5p, hsa-miR-1273h-5p, hsa-miR-103b, hsa-miR-8080, hsa-miR-3616-5p, hsa-miR-145-5p, hsa-miR-3179, hsa-miR-4510, hsa-miR-30c-2-3p, hsa-miR-9500, hsa-miR-6749-3p, hsa-miR-4446-5p, hsa-miR-875-3p, hsa-miR-124-3p,
hsa-miR-6738-5p, hsa-miR-4716-5p, hsa-miR-6801-5p, hsa-miR-873-5p, hsa-miR-3609, hsa-miR-4727-5p, hsa-miR-548ap-3p, hsa-miR-3918, hsa-miR-642a-5p, hsa-miR-142-3p, hsa-miR-484, hsa-miR-650, hsa-miR-580-5p, hsa-miR-508-5p, hsa-miR-29a-3p, hsa-miR-450a-1-3p, hsa-miR-5194, hsa-miR-193b-3p, hsa-miR-3689b-3p, hsa-miR-4769-3p, hsa-miR-6780a-5p, hsa-miR-623, hsa-miR-6780b-3p, hsa-miR-548t-3p, hsa-miR-1305,
hsa-miR-29c-3p, hsa-miR-224-3p, hsa-miR-4504, hsa-miR-6893-5p, hsa-miR-4522, hsa-miR-5196-5p, hsa-miR-6848-5p, hsa-miR-1226-5p, hsa-miR-18a-5p, hsa-miR-548aa, hsa-miR-30b-3p, hsa-miR-6849-3p, hsa-miR-20b-3p, hsa-miR-335-5p, hsa-miR-93-3p, hsa-miR-24-3p, hsa-miR-3689a-3p, hsa-miR-6776-5p, hsa-miR-4469, hsa-miR-4793-3p, hsa-miR-6834-5p, hsa-miR-4694-3p, hsa-miR-3202, hsa-miR-522-3p, hsa-miR-1260b,
hsa-miR-6133, hsa-miR-609, hsa-miR-6515-5p, hsa-miR-3650, hsa-miR-4533, hsa-miR-6852-3p, hsa-miR-4487, hsa-miR-99a-5p, hsa-miR-383-3p, hsa-miR-5682, hsa-miR-6124, hsa-miR-7853-5p, hsa-miR-6805-3p, hsa-miR-2114-5p

microRNA set: actin filament reorganization (GO:0090527)
